Organism: Homo sapiens
Source: ChEA3 tissue library, lymphatic
Content: genes co-expressed with the factor in samples of this tissue

Co-expressed genes (300):
PCDHA11, CALB1, VTCN1, SIX1, MUC1, MUC16, RAB25, TMPRSS4, PDZK1IP1, SLC44A4, KLK8, FGFR2, CXCL17, EPCAM, SCGB2A1, SLC34A2, GMNC, PUM1, NUS1P2, SMIM22, CLDN10, MYO5B, TRIM29, WFDC2, ARHGAP32,
CDH12, SERTAD4, CLDN3, PROM1, C19orf33, BASP1P1, ESRP1, RP11-507K12.1, MSLN, EPS8L1, PPP1R1B, FAT2, IGFL1P1, GRB7, HOXB9, KRT19, GJB3, CAPN13, DSG2, PRKCI, RP5-926E3.1, AQP5, SPINT2, TSPAN1, KLF5,
SLPI, PLEKHS1, ATP6V0A4, PCDHB8, LCN2, C6orf132, APOL1, MAP7D2, SH3RF2, S100A2, NRSN2, ERBB2, KDF1, LYPD2, MUC4, SCNN1A, ATP2C1, PROM2, ATP6V1B1, FTH1P5, CEACAM7, MCIDAS, PI3, PIK3R3, SERPINB3,
CEACAM6, MTCO1P12, CEACAM5, BCL2L1, FOXR1, GPRC5A, DSP, GMPS, PPP1R14C, LEMD1, LYZL1, SERPINB5, BPIFA1, SERPINB4, SCGB1A1, SCEL, RHPN2, CYP2S1, MUC20, AC006262.11, MISP, SHROOM2, LAMB3, STRA6, EYA2,
RCC2P6, TEAD1, MIEN1, AOC1, ST6GALNAC1, LAPTM4B, DLG5, PLA2G3, ABCA12, MTCO2P12, HS6ST3, VAPB, SH2D4A, CIMIP1, ZNRF3, RP11-312A15.1, SALL4P7, NLRP2, PGAP3, GCNT3, RP3-389A20.5, KRT4, RP11-191A15.1, C1orf226, PCDHGC4,
UPK2, SLC6A14, TFAP2C, TMC4, NXPH4, AHNAK2, LMAN1, CMYA5, STK35, CPA6, HAPLN1, SLC9A2, PRR15, MAGI3, XPR1, ATP2A2, AC098592.7, DNM1P34, RP11-303G3.9, HM13, EPHB3, AC005033.6, NHSL3, CSE1L, ATP1A1,
CTB-95D12.1, IFI27, RP11-424M22.1, ALCAM, FHIP1A, PAX8, MAL2, C1orf210, NHS, SLC28A3, FTH1, AC013410.2, PARD3, CDKN2B, GSK3B, CLIC6, CCDC6, GJB5, FOLR1, GCNT1P3, INA, LAMC2, PLS1, SERPINB11, KIF1A,
SLC7A1, TFAP2A, TACSTD2, CDK16, CDH26, MAGED1, COPB2, IGSF9, GRHL2, YBX1P7, KLK5, RP11-428P16.2, RP11-112L18.1, CP, VN1R12P, KLHDC7B, ARHGEF34P, GPR20, MTND5P30, AGR3, KDELR2, RP13-644M16.5, RPGRIP1L, RAB36, CLDN4,
ELF3, RP13-619I2.2, LYPD6B, WNT7B, TFG, RSPO4, GLB1L2, KIAA1671, EPHX3, RP11-8L18.2, HDAC1P2, RP11-306K13.1, DNALI1, CTD-2571E19.3, PCDHAC1, PERP, BTF3L4, SPINT1, ZFHX4, RSPH3, ABI2, HACD3, TUSC3, XDH, MAP2,
RARRES1, TRIM2, LRP2, MECOM, PIGR, PAK6, KCTD1, LYPD3, LRRIQ1, ZNF280A, TMED10, IPO9, PCDHB13, SAMD15, PTPRF, KLK7, RNF182, SLC4A11, TLCD3A, GNAS, ARHGAP35, SAMD12, TSPYL5, SIM1, GGT6,
SEC31A, RP11-49I11.2, HDAC1P1, GTF3C4, NPTXR, ITGB6, PTPRU, PGLYRP4, JUP, NCKAP1, PCDHAC2, NARS1, MARVELD3, HMGXB4, RP11-274J7.3, GPD2, HID1, PEG10, A2ML1, ERMP1, SGPP2, WNK3, PLCE1, HRH1, SPIRE1,
ZNF185, C6orf118, NECTIN4, SLC9A1, ECT2, PCDH1, GABRP, ALDH3B2, CHST6, M1AP, AHCYL1, ACTN4, ADORA2B, ADAMTS12, FAT1, CTAGE3P, DLX3, KIAA1549, CST1, HSPA5, IFIT3, FUT3, PKP4, YIPF2, GPR156

Transcription factor: SIX4 (SIX homeobox 4)
